positive regulation of secretory granule organization (GO:1904411)
Mus musculus, miEAA, GO Annotations indirect mature

microRNAs (18):
- mmu-let-7b-5p
- mmu-miR-124-3p
- mmu-miR-129-5p
- mmu-miR-142a-5p
- mmu-miR-1971
- mmu-miR-1981-5p
- mmu-miR-19b-3p
- mmu-miR-24-3p
- mmu-miR-3108-5p
- mmu-miR-33-5p
- mmu-miR-340-5p
- mmu-miR-344d-3p
- mmu-miR-344e-3p
- mmu-miR-369-3p
- mmu-miR-374b-5p
- mmu-miR-410-3p
- mmu-miR-669f-3p
- mmu-miR-694
